Organism: Drosophila melanogaster
Source: Alliance of Genome Resources disease annotations
Evidence codes: IEA electronic annotation

Associated genes (1):
- Egfr (Epidermal growth factor receptor): marker via orthology, IEA based on ERBB2 (Hsa)

Disease: HELLP syndrome
A severe pre-eclampsia characterized by hemolysis, elevated liver enzyme and low platelet count.
Identifier: DOID:13133
Synonyms: hemolysis, elevated liver enzymes, lowered platelets
Parent terms: is a severe pre-eclampsia; is a syndrome
